Organism: Homo sapiens
Source: Alliance of Genome Resources disease annotations
Evidence codes: IDA direct assay

Associated genes (2):
- IL1A (interleukin 1 alpha): implicated, IDA PMID:1831824
- IL1RN (interleukin 1 receptor antagonist): implicated, IDA PMID:16096327

Disease: Schnitzler syndrome
A hypersensitivity reaction type IV disease that is characterized by chronic urticarial rash and monoclonal IgM gammopathy, has symptom rash, intermittent fever, arthralgia, and lymphadenopathy.
Identifier: DOID:4371
Parent terms: is a hypersensitivity reaction type IV disease; is a monoclonal gammopathy of uncertain significance
